Organism: Dictyostelium discoideum
Source: Gene Ontology annotations
Aspect: biological process
Evidence codes: IMP mutant phenotype

Genes annotated directly (1):
- sapA1 (saposin A): acts upstream of or within, IMP PMID:29662839

Further genes annotated to more specific terms (1):
nup98

GO term: pore complex assembly
The aggregation, arrangement and bonding together of a set of components to form a pore complex. A pore complex is a small opening in a membrane that allows the passage of liquids and/or gases.
Identifier: GO:0046931
Synonyms: pore biosynthesis; pore formation
Parent terms: is a protein-containing complex assembly
Child terms with annotated genes: nuclear pore complex assembly (1)
